mesonephric epithelium development
Bos taurus, Gene Ontology annotations

The process whose specific outcome is the progression of an epithelium in the mesonephros over time, from its formation to the mature structure. An epithelium is a tissue that covers the internal or external surfaces of an anatomical structure.

Identifier: GO:0072163
Parent terms: is a kidney epithelium development; part of mesonephros development
Child terms with annotated genes: mesonephric tubule development (34)
Aspect: biological process
Evidence codes: IEA electronic annotation; ISS sequence or structural similarity

Genes annotated directly (1):
- FGF1 (fibroblast growth factor 1): involved in, ISS; IEA

Further genes annotated to more specific terms (33):
- SIX1 (SIX homeobox 1)
- A0AAF6ZDH4
- OSR1 (odd-skipped related transcription factor 1)
- NOG (noggin)
- SMAD1 (SMAD family member 1)
- CITED1 (Cbp/p300 interacting transactivator with Glu/Asp rich carboxy-terminal domain 1)
- PAX2 (paired box 2)
- GREM1 (gremlin 1, DAN family BMP antagonist)
- ARG2 (arginase 2)
- GPC3 (glypican 3)
- HS3ST3B1 (heparan sulfate-glucosamine 3-sulfotransferase 3B1)
- SMAD3 (SMAD family member 3)
- CALB1 (calbindin 1)
- HOXA11 (homeobox A11)
- HES1 (hes family bHLH transcription factor 1)
- CRLF1 (cytokine receptor like factor 1)
- TGFB1 (transforming growth factor beta 1)
- GATA3 (GATA binding protein 3)
- TMEM59L (transmembrane protein 59 like)
- BMP4 (bone morphogenetic protein 4)
- FGF2 (fibroblast growth factor 2)
- SMAD2 (SMAD family member 2)
- WT1 (WT1 transcription factor)
- SMAD7 (SMAD family member 7)
- SMAD5 (SMAD family member 5)
- PKD1 (polycystin 1, transient receptor potential channel interacting)
- BMP7 (bone morphogenetic protein 7)
- FOXJ1 (forkhead box J1)
- TCF21 (transcription factor 21)
- CER1 (cerberus 1, DAN family BMP antagonist)
- HS3ST3A1 (heparan sulfate-glucosamine 3-sulfotransferase 3A1)
- ROBO2 (roundabout guidance receptor 2)
- EPCAM (epithelial cell adhesion molecule)
